PC(20:1(11Z)/22:5(4Z,7Z,10Z,13Z,16Z))
Homo sapiens, Harmonizome dataset HMDB Metabolites of Enzymes

Link: http://www.hmdb.ca/metabolites/HMDB08319
Set type: metabolite
Association: protein-metabolite associations by manual literature curation
Measurement: association by literature curation

Genes (77):
- ABCB4 (ATP binding cassette subfamily B member 4)
- APOA5 (apolipoprotein A5)
- ARFGAP1 (ARF GTPase activating protein 1)
- ATP10A (ATPase phospholipid transporting 10A (putative))
- ATP10B (ATPase phospholipid transporting 10B (putative))
- ATP10D (ATPase phospholipid transporting 10D (putative))
- ATP11A (ATPase phospholipid transporting 11A)
- ATP11B (ATPase phospholipid transporting 11B (putative))
- ATP11C (ATPase phospholipid transporting 11C (ATP11C blood group))
- ATP8A1 (ATPase phospholipid transporting 8A1)
- ATP8A2 (ATPase phospholipid transporting 8A2)
- ATP8B1 (ATPase phospholipid transporting 8B1)
- ATP8B2 (ATPase phospholipid transporting 8B2)
- ATP8B3 (ATPase phospholipid transporting 8B3)
- ATP8B4 (ATPase phospholipid transporting 8B4 (putative))
- ATP9A (ATPase phospholipid transporting 9A)
- BDH1 (3-hydroxybutyrate dehydrogenase 1)
- CEPT1 (choline/ethanolamine phosphotransferase 1)
- CHKA (choline kinase alpha)
- CHPT1 (choline phosphotransferase 1)
- CLC (Charcot-Leyden crystal galectin)
- LCAT (lecithin-cholesterol acyltransferase)
- LPCAT1 (lysophosphatidylcholine acyltransferase 1)
- LPCAT2 (lysophosphatidylcholine acyltransferase 2)
- LPCAT3 (lysophosphatidylcholine acyltransferase 3)
- LRAT (lecithin retinol acyltransferase)
- LYPLA1 (lysophospholipase 1)
- LYPLA2 (lysophospholipase 2)
- MOGAT2 (monoacylglycerol O-acyltransferase 2)
- PCTP (phosphatidylcholine transfer protein)
- PCYT1A (phosphate cytidylyltransferase 1A, choline)
- PCYT1B (phosphate cytidylyltransferase 1B, choline)
- PEBP1 (phosphatidylethanolamine binding protein 1)
- PEBP4 (phosphatidylethanolamine binding protein 4)
- PEMT (phosphatidylethanolamine N-methyltransferase)
- PITPNA (phosphatidylinositol transfer protein alpha)
- PITPNB (phosphatidylinositol transfer protein beta)
- PITPNM1 (phosphatidylinositol transfer protein membrane associated 1)
- PITPNM2 (phosphatidylinositol transfer protein membrane associated 2)
- PITPNM3 (PITPNM family member 3)
- PLA2G10 (phospholipase A2 group X)
- PLA2G12A (phospholipase A2 group XIIA)
- PLA2G12B (phospholipase A2 group XIIB)
- PLA2G15 (phospholipase A2 group XV)
- PLA2G1B (phospholipase A2 group IB)
- PLA2G2A (phospholipase A2 group IIA)
- PLA2G2C (phospholipase A2 group IIC)
- PLA2G2D (phospholipase A2 group IID)
- PLA2G2E (phospholipase A2 group IIE)
- PLA2G2F (phospholipase A2 group IIF)
- PLA2G3 (phospholipase A2 group III)
- PLA2G4A (phospholipase A2 group IVA)
- PLA2G4B (phospholipase A2 group IVB)
- PLA2G4C (phospholipase A2 group IVC)
- PLA2G4D (phospholipase A2 group IVD)
- PLA2G4E (phospholipase A2 group IVE)
- PLA2G4F (phospholipase A2 group IVF)
- PLA2G5 (phospholipase A2 group V)
- PLA2G6 (phospholipase A2 group VI)
- PLB1 (phospholipase B1)
- PLCD3 (phospholipase C delta 3)
- PLD1 (phospholipase D1)
- PLD2 (phospholipase D2)
- PLD3 (phospholipase D family member 3)
- PLD4 (phospholipase D family member 4)
- PLD6 (phospholipase D family member 6)
- PLSCR1 (phospholipid scramblase 1)
- PLSCR2 (phospholipid scramblase 2)
- PLSCR3 (phospholipid scramblase 3)
- PLSCR4 (phospholipid scramblase 4)
- PLSCR5 (phospholipid scramblase family member 5)
- PLTP (phospholipid transfer protein)
- PNPLA6 (patatin like domain 6, lysophospholipase)
- PTDSS1 (phosphatidylserine synthase 1)
- SCGB1A1 (secretoglobin family 1A member 1)
- SGMS1 (sphingomyelin synthase 1)
- SGMS2 (sphingomyelin synthase 2)
